Relations of Homo sapiens FBXO27 in MSigDB transcription factor motif sets, through Pathway Commons

FBXO27 has its expression controlled by SP1.